# testosterone 6-beta-hydroxylase activity

Organism: Rattus norvegicus
Source: Gene Ontology annotations
Aspect: molecular function
Evidence codes: IBA biological aspect of ancestor; IDA direct assay; IEA electronic annotation; IMP mutant phenotype; ISO sequence orthology; ISS sequence or structural similarity

Catalysis of the reaction: O2 + reduced [NADPH--hemoprotein reductase] + testosterone = 6beta,17beta-dihydroxyandrost-4-en-3-one + H+ + H2O + oxidized [NADPH--hemoprotein reductase].

Genes annotated directly (6):
- Cyp1b1 (cytochrome P450, family 1, subfamily b, polypeptide 1): enables, ISS; IEA; ISO
- Cyp3a18 (cytochrome P450, family 3, subfamily a, polypeptide 18): enables, IDA PMID:8845857; IBA
- Cyp3a2 (cytochrome P450, family 3, subfamily a, polypeptide 2): enables, IMP PMID:7979376; IBA; ISO
- Cyp3a23-3a1 (cytochrome P450, family 3, subfamily a, polypeptide 23-polypeptide 1): enables, IDA PMID:9989933; IBA
- Cyp3a9 (cytochrome P450, family 3, subfamily a, polypeptide 9): enables, IBA; ISO
- Cyp46a1 (cytochrome P450, family 46, subfamily a, polypeptide 1): enables, ISO

Identifier: GO:0050649
Synonyms: testosterone 6b-hydroxylase activity
Parent terms: is a steroid hydroxylase activity
